GO term: transcription by RNA polymerase I
Species: Nakaseomyces glabratus CBS 138
Database: Gene Ontology annotations
Description: The synthesis of RNA from a DNA template by RNA polymerase I (RNAP I), originating at an RNAP I promoter.
Identifier: GO:0006360
Synonyms: transcription from Pol I promoter; transcription from RNA polymerase I promoter
Parent terms: is a DNA-templated transcription
Child terms with annotated genes: transcription initiation at RNA polymerase I promoter (5)
Aspect: biological process
Evidence codes: IEA electronic annotation

Genes annotated directly (3):
- CAGL0I06006g: acts upstream of or within, IEA
- CAGL0I07799g: acts upstream of or within, IEA
- CAGL0K01969g: acts upstream of or within, IEA

Further genes annotated to more specific terms (5):
- CAGL0D03410g
- CAGL0E02893g
- CAGL0I06688g
- CAGL0J11792g
- CAGL0M05203g
